isotype switching (GO:0045190)
Homo sapiens, miEAA, GO Annotations indirect mature

microRNAs (220):
hsa-let-7a-3p, hsa-let-7b-3p, hsa-let-7f-1-3p, hsa-let-7f-2-3p, hsa-miR-1-3p, hsa-miR-101-3p, hsa-miR-103a-3p, hsa-miR-106a-5p, hsa-miR-106b-5p, hsa-miR-107, hsa-miR-1185-1-3p, hsa-miR-1185-2-3p, hsa-miR-1228-3p, hsa-miR-1231, hsa-miR-1234-3p, hsa-miR-1249-5p, hsa-miR-1250-3p, hsa-miR-1255a, hsa-miR-1255b-5p, hsa-miR-1275, hsa-miR-1277-5p, hsa-miR-129-5p, hsa-miR-1303, hsa-miR-132-3p, hsa-miR-133a-3p,
hsa-miR-133b, hsa-miR-141-5p, hsa-miR-142-5p, hsa-miR-146a-5p, hsa-miR-149-3p, hsa-miR-150-5p, hsa-miR-153-5p, hsa-miR-155-5p, hsa-miR-15a-5p, hsa-miR-15b-5p, hsa-miR-16-5p, hsa-miR-17-5p, hsa-miR-183-5p, hsa-miR-186-3p, hsa-miR-18a-3p, hsa-miR-1913, hsa-miR-192-5p, hsa-miR-193a-3p, hsa-miR-193b-3p, hsa-miR-195-5p, hsa-miR-196b-5p, hsa-miR-20a-5p, hsa-miR-20b-5p, hsa-miR-21-5p, hsa-miR-215-5p,
hsa-miR-23b-3p, hsa-miR-26a-5p, hsa-miR-26b-5p, hsa-miR-300, hsa-miR-302a-3p, hsa-miR-302b-3p, hsa-miR-302c-3p, hsa-miR-302d-3p, hsa-miR-302e, hsa-miR-3074-3p, hsa-miR-3152-3p, hsa-miR-3163, hsa-miR-3179, hsa-miR-324-3p, hsa-miR-324-5p, hsa-miR-338-3p, hsa-miR-33a-3p, hsa-miR-340-3p, hsa-miR-345-5p, hsa-miR-34a-5p, hsa-miR-3664-5p, hsa-miR-3672, hsa-miR-3675-3p, hsa-miR-372-3p, hsa-miR-373-3p,
hsa-miR-374c-3p, hsa-miR-381-3p, hsa-miR-383-5p, hsa-miR-3929, hsa-miR-409-3p, hsa-miR-424-5p, hsa-miR-425-5p, hsa-miR-4266, hsa-miR-4288, hsa-miR-4310, hsa-miR-4318, hsa-miR-4427, hsa-miR-4455, hsa-miR-4475, hsa-miR-4478, hsa-miR-4499, hsa-miR-4509, hsa-miR-4513, hsa-miR-4522, hsa-miR-4525, hsa-miR-455-3p, hsa-miR-4635, hsa-miR-4643, hsa-miR-4649-3p, hsa-miR-4665-5p,
hsa-miR-4666a-3p, hsa-miR-4667-3p, hsa-miR-4680-3p, hsa-miR-4684-5p, hsa-miR-4693-5p, hsa-miR-4707-3p, hsa-miR-4717-3p, hsa-miR-4723-5p, hsa-miR-4728-5p, hsa-miR-4729, hsa-miR-4731-5p, hsa-miR-4738-3p, hsa-miR-4744, hsa-miR-4753-3p, hsa-miR-4768-3p, hsa-miR-4768-5p, hsa-miR-4779, hsa-miR-4786-5p, hsa-miR-4789-5p, hsa-miR-4802-3p, hsa-miR-484, hsa-miR-485-5p, hsa-miR-490-5p, hsa-miR-497-5p, hsa-miR-5010-5p,
hsa-miR-5089-5p, hsa-miR-512-3p, hsa-miR-5187-3p, hsa-miR-519d-3p, hsa-miR-520a-3p, hsa-miR-520b-3p, hsa-miR-520c-3p, hsa-miR-520d-3p, hsa-miR-520e-3p, hsa-miR-520f-5p, hsa-miR-520g-3p, hsa-miR-520h, hsa-miR-526b-3p, hsa-miR-526b-5p, hsa-miR-548as-3p, hsa-miR-548at-5p, hsa-miR-548c-3p, hsa-miR-548u, hsa-miR-5581-3p, hsa-miR-5587-5p, hsa-miR-5589-5p, hsa-miR-5590-3p, hsa-miR-561-3p, hsa-miR-5681a, hsa-miR-5690,
hsa-miR-5692a, hsa-miR-5694, hsa-miR-5696, hsa-miR-5698, hsa-miR-5700, hsa-miR-574-5p, hsa-miR-579-3p, hsa-miR-599, hsa-miR-6077, hsa-miR-6126, hsa-miR-615-3p, hsa-miR-619-5p, hsa-miR-625-5p, hsa-miR-632, hsa-miR-637, hsa-miR-642a-3p, hsa-miR-642b-3p, hsa-miR-6506-5p, hsa-miR-652-5p, hsa-miR-664b-3p, hsa-miR-665, hsa-miR-6744-5p, hsa-miR-6755-3p, hsa-miR-6771-3p, hsa-miR-6778-3p,
hsa-miR-6785-5p, hsa-miR-6797-5p, hsa-miR-6809-3p, hsa-miR-6817-3p, hsa-miR-6823-5p, hsa-miR-6825-5p, hsa-miR-6827-3p, hsa-miR-6833-3p, hsa-miR-6838-5p, hsa-miR-6855-3p, hsa-miR-6864-3p, hsa-miR-6864-5p, hsa-miR-6865-3p, hsa-miR-6866-5p, hsa-miR-6867-5p, hsa-miR-6870-5p, hsa-miR-6873-3p, hsa-miR-6883-5p, hsa-miR-6884-5p, hsa-miR-7107-5p, hsa-miR-7110-3p, hsa-miR-7111-3p, hsa-miR-7111-5p, hsa-miR-7157-5p, hsa-miR-7160-5p,
hsa-miR-7161-5p, hsa-miR-7515, hsa-miR-769-5p, hsa-miR-7849-3p, hsa-miR-7977, hsa-miR-8087, hsa-miR-873-3p, hsa-miR-877-3p, hsa-miR-877-5p, hsa-miR-888-3p, hsa-miR-889-3p, hsa-miR-892a, hsa-miR-892b, hsa-miR-92a-3p, hsa-miR-92b-3p, hsa-miR-93-5p, hsa-miR-942-3p, hsa-miR-942-5p, hsa-miR-9500, hsa-miR-98-3p
